# Regulation of nuclear SMAD2 3 signaling

Organism: Rattus norvegicus
Source: NCI-Nature Pathway Interaction Database, Enrichment Map gene sets
Note: members projected from human orthologs

Genes (69):
- Smad4 (SMAD family member 4)
- Cdkn2b (cyclin-dependent kinase inhibitor 2B)
- Cdk4 (cyclin-dependent kinase 4)
- Skil (SKI-like proto-oncogene)
- Cited1 (Cbp/p300 interacting transactivator with ED-rich tail 1)
- Jun (Jun proto-oncogene, AP-1 transcription factor subunit)
- Serpine1 (serpin family E member 1)
- Atf3 (activating transcription factor 3)
- Smad2 (SMAD family member 2)
- Pias3 (protein inhibitor of activated STAT, 3)
- Ar (androgen receptor)
- Cebpb (CCAAT/enhancer binding protein beta)
- Sp1 (Sp1 transcription factor)
- Med15 (mediator complex subunit 15)
- Pias4 (protein inhibitor of activated STAT, 4)
- Myod1 (myogenic differentiation 1)
- Ifnb1 (interferon beta 1)
- Foxo4 (forkhead box O4)
- Runx3 (RUNX family transcription factor 3)
- Rbl1 (RB transcriptional corepressor like 1)
- Ncoa2 (nuclear receptor coactivator 2)
- Myc (MYC proto-oncogene, bHLH transcription factor)
- Lamc1 (laminin subunit gamma 1)
- Max (MYC associated transcriptional regulator X)
- Runx2 (RUNX family transcription factor 2)
- Dlx1 (distal-less homeobox 1)
- Foxo3 (forkhead box O3)
- Gata3 (GATA binding protein 3)
- Cbfb (core-binding factor subunit beta)
- Nr3c1 (nuclear receptor subfamily 3, group C, member 1)
- E2f5 (E2F transcription factor 5)
- Fos (Fos proto-oncogene, AP-1 transcription factor subunit)
- Cdkn1a (cyclin-dependent kinase inhibitor 1A)
- Zbtb17 (zinc finger and BTB domain containing 17)
- Runx1 (RUNX family transcription factor 1)
- Dcp1a (decapping mRNA 1A)
- Vdr (vitamin D receptor)
- Snip1 (Smad nuclear interacting protein 1)
- Smad3 (SMAD family member 3)
- Rbbp7 (RB binding protein 7, chromatin remodeling factor)
- Hdac2 (histone deacetylase 2)
- Col1a2 (collagen type I alpha 2 chain)
- Il10 (interleukin 10)
- Foxo1 (forkhead box O1)
- Smad7 (SMAD family member 7)
- Akt1 (AKT serine/threonine kinase 1)
- Sp3 (Sp3 transcription factor)
- Sap18 (Sin3A associated protein 18)
- Hdac1 (histone deacetylase 1)
- Creb1 (cAMP responsive element binding protein 1)
- Atf2 (activating transcription factor 2)
- Tcf3 (transcription factor 3)
- Foxg1 (forkhead box G1)
- Crebbp (CREB binding lysine acetyltransferase)
- Il5 (interleukin 5)
- Hspa8 (heat shock protein family A (Hsp70) member 8)
- Esr1 (estrogen receptor 1)
- Kat2a (lysine acetyltransferase 2A)
- Irf7 (interferon regulatory factor 7)
- Hnf4a (hepatocyte nuclear factor 4, alpha)
- Tgif1 (TGFB-induced factor homeobox 1)
- Mef2c (myocyte enhancer factor 2C)
- Gsc (goosecoid homeobox)
- Ctbp1 (C-terminal binding protein 1)
- Nkx2-5 (NK2 homeobox 5)
- Cdk2 (cyclin dependent kinase 2)
- Ncoa1 (nuclear receptor coactivator 1)
- Foxh1 (forkhead box H1)
- Tfe3 (transcription factor binding to IGHM enhancer 3)
